Organism: Homo sapiens
Source: GenCC gene-disease validity submissions

Genes (1):
- GLYCTK (glycerate kinase): strong (autosomal recessive, Labcorp Genetics (formerly Invitae)) PMID:20949620 PMID:28190537; supportive (autosomal recessive, Orphanet) PMID:20949620; strong (autosomal recessive, PanelApp Australia) PMID:20949620 PMID:31837836; moderate (autosomal recessive, ClinGen) PMID:4434100 PMID:20949620

Disease: D-glyceric aciduria
Identifier: MONDO:0009070
